Organism: Canis lupus familiaris
Source: Gene Ontology annotations
Aspect: biological process
Evidence codes: IEA electronic annotation

Genes annotated directly (2):
- NPHS1 (NPHS1 adhesion molecule, nephrin): involved in, IEA
- PTPRO (protein tyrosine phosphatase receptor type O): involved in, IEA

GO term: slit diaphragm assembly
The aggregation, arrangement and bonding together of a set of components to form a slit diaphragm, specialized cell-cell junction found between the interdigitating foot processes of the glomerular epithelium (the podocytes) in the vertebrate kidney, which is adapted for facilitating glomerular filtration.
Identifier: GO:0036060
Parent terms: is a filtration diaphragm assembly
